Progressive supranuclear palsy-progressive non-fluent aphasia syndrome
Homo sapiens, Orphanet rare diseases and associated genes

An atypical variant of progressive supranuclear palsy (PSP), a rare late-onset neurodegenerative disease, characterized by an initial presentation of an isolated speech and language disorder (apraxia of speech, agrammatism, and phonemic errors) years before developing other motor features of PSP. Neuropathological characteristics includes tau pathology and neuronal loss in specific brain areas, especially in the temporal cortex and superior frontal gyrus.

Identifier: ORPHA:240112
Parent terms: is a Atypical progressive supranuclear palsy syndrome

Associated genes (1):
- MAPT (microtubule associated protein tau): major susceptibility factor
